Disease: non-syndromic X-linked intellectual disability 50
Species: Caenorhabditis elegans
Database: Alliance of Genome Resources disease annotations
Description: A non-syndromic X-linked intellectual disability characterized by moderate intellectual disability that has material basis in mutation in a region on chromosome Xp11.3-p11.21.
Identifier: DOID:0112029
Synonyms: INTELLECTUAL DISABILITY, X-LINKED 50; MRX50; XLID50; X-linked intellectual developmental disorder 50; X-linked mental retardation 50
Parent terms: is a non-syndromic X-linked intellectual disability
Evidence codes: IEA electronic annotation

Associated genes (2):
- eel-1 (HECT-type E3 ubiquitin transferase): implicated via orthology, IEA based on TOM1 (Sce)
- snn-1 (ATP-grasp domain-containing protein): implicated via orthology, IEA based on SYN1 (Hsa)
